Organism: Homo sapiens
Source: Harmonizome dataset TargetScan Predicted Conserved microRNA Targets
Set type: microRNA
Association: target gene-microRNA associations predicted using conserved miRNA seed sequences
Measurement: association by computational motif search

Genes (226):
BOLL, KLHL15, SF1, ABHD4, TSPAN33, JAZF1, FCN1, AMT, CDC42BPA, TEAD1, ZHX2, MMS22L, TMEM164, SMOC2, POLL, MMP24, LDB3, SULF2, MSL1, PEX11B, EDAR, CSF1, NOL4L, SNCAIP, TAOK1,
FSTL3, RAB3IL1, FAM120C, MTHFD2, FRMD7, MXRA7, SIGMAR1, SYT11, DESI1, NDN, STEAP3, HEPN1, KCNK3, ELOF1, ARL3, ERI3, OVCA2, GARRE1, CXCL9, NPRL3, MEIS1, GSK3A, YWHAH-AS1, MAT2A, SH3GL2,
ATXN1L, DLGAP3, IVD, ATG16L1, LZTS3, ELP5, SNX30, KAT7, PALM2AKAP2, COPS7B, TM9SF4, POGZ, SETD6, NACC1, UBE2D4, ELAPOR1, CPSF7, TXLNG, GUCA1B, EPHB2, RGS6, CAPRIN1, BCAP29, CACNA1C, SLCO2A1,
CTDSP2, PHF1, SORBS1, CACNA1E, ANKRD28, ARID1B, KIAA0319L, CCNJL, SCN3B, ETV6, NALF2, SEMA4B, AKT2, TRABD2B, RNF126, GPI, IKZF4, ZBTB47, SIN3A, HPCAL4, SLC22A23, MLLT6, TTYH2, MDGA1, TAOK2,
HIC2, LPIN3, CFL2, KPNA1, BAHD1, EIF4B, MBTPS2, RTL5, SLC12A5, RPL23A, ST3GAL2, COQ8B, ARNT, ATP1B2, SCML4, SMURF1, BACE1, MAPK9, ZBTB8A, MTDH, DLG2, MNT, ORMDL2, LRFN3, MARK2,
DNAJB2, FGFR1, PACS1, SAMHD1, NFIX, BAG1, RBM25, ZSWIM4, SLC35F6, PLXNB2, MLEC, XPO6, KIAA0040, PAX2, YPEL2, BNC2, RIMS4, GSK3B, PARM1, TGIF2, NDRG2, PRR13, SLC38A12, SEMA4G, ZFHX2,
DIAPH1, DAB2IP, KDM6B, DOK6, ATG9A, ZNRF1, SUSD6, KLF9, MYPN, PPP2R5D, KCMF1, CBX2, YAF2, CABP1, TANC2, BBC3, EPHB4, STX1B, CACNA2D2, FIGN, DAAM2, CADM3, FRMPD4, SAR1A, EHMT1,
IQSEC2, REPS2, ARHGAP26, PLLP, ABHD2, EGR3, USP31, KIAA0930, RETREG2, PTGFRN, FERMT3, ANKFY1, DTX1, SCN1B, CMTM4, ST6GALNAC4, MKLN1, SLC17A7, ERC1, JADE1, SPTY2D1, ARK2C, ADIPOR2, SMPD3, EXOC5,
MARK4, SLCO3A1, SEPTIN11, PDE4D, ZBTB39, KCNN3, NAV1, RIMKLA, PHETA1, LOC100130705, KSR2, CACNG2, LRRC55, NXF1, PITPNM2, ATXN7L3, ANKRD52, CREB1, SRGAP3, SRRM4, DDA1, FLT1, LPP, TRIQK, ZNF275,
RBM8A

Gene list: hsa-miR-4710
Link: http://www.targetscan.org/cgi-bin/targetscan/vert_70/targetscan.cgi?mirg=hsa-miR-4710
